# pancreatic cancer cell line

Organism: Homo sapiens
Source: Harmonizome dataset TISSUES Curated Tissue Protein Expression Evidence Scores
Set type: tissue
Association: protein-tissue associations by integrating evidence from manual literature curation
Measurement: association by literature curation

Genes (37):
FOXM1 TMPRSS4 COQ2 ASPH RIPK2 CSF1 ENTPD4 MUC1 GOLGA3 ABCA10 MSX1 RAB6A MSLN MUC4 VIP MUC17 CRELD2 KRAS CCDC167 EEF1G CINP CTNNAL1 RPL17 HNRNPL IGF2BP3
OAS3 ADAM8 NELFA SPINT2 RXFP4 CCKBR CBLC GSTO2 PPY HBS1L NUP107 ECH1
